GOBP_PROTEIN_K27_LINKED_UBIQUITINATION
Homo sapiens, MSigDB 2026.2.Hs, GO biological process

protein K27-linked ubiquitination

Exact source: GO:0044314

Members (15):
- AMFR (autocrine motility factor receptor)
- MARCHF5 (membrane associated ring-CH-type finger 5)
- PRKN (parkin RBR E3 ubiquitin protein ligase)
- RBX1 (ring-box 1)
- RNF126 (ring finger protein 126)
- RNF185 (ring finger protein 185)
- RNF6 (ring finger protein 6)
- TRIM10 (tripartite motif containing 10)
- TRIM21 (tripartite motif containing 21)
- TRIM62 (tripartite motif containing 62)
- UBE2D4 (ubiquitin conjugating enzyme E2 D4)
- UBE2S (ubiquitin conjugating enzyme E2 S)
- UBE2T (ubiquitin conjugating enzyme E2 T)
- UBR4 (ubiquitin protein ligase E3 component n-recognin 4)
- WSB1 (WD repeat and SOCS box containing 1)
